Relations of Homo sapiens RPL11 in curated interaction databases, through Pathway Commons (part 1 of 2)

RPL11 interacts with AAR2 (BioGRID) [PMID 28515276]; AATF (BioGRID) [PMID 33961781]; ABT1 (BioGRID) [PMID 33961781]; ACE2 (BioGRID) [PMID 36057605]; ACO2 (BioGRID) [PMID 27684187]; ACTB (IntAct) [PMID 15047060]; ADARB1 (BioGRID) [PMID 32433965, 33961781]; AGO1 (IntAct) [PMID 17932509]; AGO2 (IntAct) [PMID 17932509]; AGO4 (IntAct/BioGRID) [PMID 19167051]; AGR2 (BioGRID) [PMID 30575818]; AHSA1 (BioGRID) [PMID 26693507]; AIMP2 (BioGRID) [PMID 35546148]; ANKRD17 (BioGRID) [PMID 35271311]; ANLN (BioGRID) [PMID 31586073]; ANXA1 (IntAct) [PMID 15047060]; ANXA2 (IntAct/BioGRID) [PMID 15047060, 22939629]; ANXA6 (IntAct) [PMID 15047060]; API5 (BioGRID) [PMID 27684187]; APP (BioGRID) [PMID 21244100]; ARAF (BioGRID) [PMID 29777862]; ARF5 (BioGRID) [PMID 35844135]; ARFGAP1 (IntAct/BioGRID) [PMID 21988832]; ARIH2 (BioGRID) [PMID 31253590]; ARRB2 (IntAct/BioGRID) [PMID 17620599].
RPL11 interacts with ATF1 (BioGRID) [PMID 25192599]; ATG12 (BioGRID) [PMID 35271311]; ATG13 (BioGRID) [PMID 35271311]; ATG16L1 (BioGRID) [PMID 37689310]; ATG4B (BioGRID) [PMID 35271311]; ATG7 (BioGRID) [PMID 35271311]; ATM (BioGRID) [PMID 30252118]; ATP5F1A (IntAct) [PMID 15047060]; ATXN2 (BioGRID) [PMID 35271311]; AURKA (BioGRID) [PMID 23443559]; AURKB (BioGRID) [PMID 31586073]; BAG1 (BioGRID) [PMID 34428256]; BAP1 (BioGRID) [PMID 35446349]; BLMH (BioGRID/HPRD) [PMID 10353821]; BMI1 (IntAct) [PMID 34316702]; BMP4 (BioGRID) [PMID 27684187]; BMS1 (BioGRID) [PMID 33961781]; BOP1 (BioGRID) [PMID 33961781]; BRCA1 (BioGRID) [PMID 26831064]; BRD4 (BioGRID) [PMID 30554943, 31239290]; BRIX1 (BioGRID) [PMID 26344197, 33961781, 35271311]; BTF3 (BioGRID) [PMID 22939629, 33644029]; BTRC (BioGRID) [PMID 36199071]; BUD13 (BioGRID) [PMID 33961781]; C1orf35 (BioGRID) [PMID 33961781].
RPL11 interacts with C7orf50 (BioGRID) [PMID 33961781]; C8orf33 (BioGRID) [PMID 33961781]; CAMK2B (IntAct/BioGRID) [PMID 25416956]; CAND1 (IntAct/BioGRID) [PMID 21145461]; CAPRIN1 (BioGRID) [PMID 35271311]; CAPZB (BioGRID) [PMID 35271311]; CAVIN1 (BioGRID) [PMID 35831314]; CAVIN2 (BioGRID) [PMID 35831314]; CCDC124 (BioGRID) [PMID 35271311]; CCDC137 (BioGRID) [PMID 33961781]; CCDC59 (BioGRID) [PMID 33961781]; CCDC8 (BioGRID) [PMID 24711643]; CCDC86 (BioGRID) [PMID 33961781]; CCNF (BioGRID) [PMID 33729478, 36114006]; CD4 (IntAct) [PMID 15047060]; CD81 (BioGRID) [PMID 23463506]; CDC5L (BioGRID) [PMID 33961781]; CDC73 (BioGRID) [PMID 27462432]; CDK2 (BioGRID) [PMID 21319273]; CDK7 (BioGRID) [PMID 36042349]; CDKN2A (BioGRID) [PMID 14612427, 22467867]; CEBPZ (BioGRID) [PMID 33961781]; CENPU (BioGRID) [PMID 33961781]; CEP135 (IntAct) [PMID 35709258]; CEP250 (BioGRID) [PMID 23443559].
RPL11 interacts with CEP57 (BioGRID) [PMID 23443559]; CEP63 (IntAct) [PMID 35709258]; CFTR (IntAct) [PMID 29924966, 36012204]; CHD3 (BioGRID) [PMID 28977666]; CHD4 (BioGRID) [PMID 28977666]; CHIT1 (IntAct/BioGRID) [PMID 28514442]; CHMP4B (BioGRID) [PMID 31586073]; CHMP4C (BioGRID) [PMID 31586073]; CIT (BioGRID) [PMID 31586073]; CMTR1 (BioGRID) [PMID 30320910]; CNBP (IntAct/BioGRID) [PMID 28514442, 35073964]; COPS2 (BioGRID) [PMID 35831314]; COPS5 (IntAct/BioGRID) [PMID 21145461]; COPS6 (IntAct/BioGRID) [PMID 21145461]; COPS9 (BioGRID) [PMID 23776465]; CPEB4 (BioGRID) [PMID 29395067]; CSAG1 (IntAct) [PMID 32761762]; CSAG2 (IntAct) [PMID 32761762]; CSAG3 (IntAct) [PMID 32761762]; CSRP1 (BioGRID) [PMID 35073964]; CTBP1 (IntAct) [PMID 31041561]; CTCF (BioGRID) [PMID 30459231, 33961781, 35271311]; CTNNB1 (BioGRID) [PMID 27684187]; CUL1 (IntAct/BioGRID) [PMID 21145461]; CUL2 (IntAct/BioGRID) [PMID 21145461].
RPL11 interacts with CUL3 (IntAct/BioGRID) [PMID 21145461, 35563538]; CUL4A (IntAct/BioGRID) [PMID 21145461]; CUL4B (IntAct/BioGRID) [PMID 21145461]; CUL5 (IntAct/BioGRID) [PMID 21145461]; CUL7 (BioGRID) [PMID 24711643]; CWF19L2 (BioGRID) [PMID 35271311]; CXCR6 (BioGRID) [PMID 22939629, 35271311]; CYLD (BioGRID) [PMID 27591049]; DCAF4 (BioGRID) [PMID 37689310]; DDA1 (BioGRID) [PMID 37689310]; DDRGK1 (BioGRID) [PMID 32807901]; DDX10 (BioGRID) [PMID 33961781]; DDX18 (BioGRID) [PMID 26344197, 33961781]; DDX21 (BioGRID) [PMID 33961781, 35271311]; DDX24 (BioGRID) [PMID 26344197, 33961781]; DDX27 (BioGRID) [PMID 33961781]; DDX31 (BioGRID) [PMID 33961781]; DDX3X (IntAct) [PMID 15047060]; DDX5 (IntAct) [PMID 15047060]; DDX50 (BioGRID) [PMID 33961781]; DDX51 (BioGRID) [PMID 33961781]; DDX54 (BioGRID) [PMID 33961781]; DDX56 (BioGRID) [PMID 33961781]; DDX6 (IntAct/BioGRID) [PMID 26184334, 35271311]; DET1 (BioGRID) [PMID 37689310].
RPL11 interacts with DHFR2 (BioGRID) [PMID 34079125]; DHRS2 (IntAct) [PMID 15047060]; DHX30 (BioGRID) [PMID 33961781, 35271311]; DHX9 (BioGRID) [PMID 35271311]; DICER1 (BioGRID) [PMID 35831314]; DKC1 (BioGRID) [PMID 33961781]; DNAJB1 (BioGRID) [PMID 35073964]; DNAJC2 (BioGRID) [PMID 35271311]; DOT1L (BioGRID) [PMID 35850772]; DUX4 (IntAct/BioGRID) [PMID 26816005]; DVL3 (IntAct/BioGRID) [PMID 32296183]; EBNA1BP2 (BioGRID) [PMID 26344197, 33961781, 35271311]; ECT2 (BioGRID) [PMID 31586073]; EED (BioGRID) [PMID 24457600]; EEF1A1 (BioGRID) [PMID 22939629]; EEF1B2 (IntAct) [PMID 15047060]; EEF1D (BioGRID) [PMID 35831314]; EEF2 (BioGRID) [PMID 22939629]; EFTUD2 (BioGRID) [PMID 28515276]; EIF2S3 (BioGRID) [PMID 35271311]; EIF3A (BioGRID) [PMID 35271311]; EIF3B (IntAct/BioGRID) [PMID 15047060, 35271311]; EIF3C (IntAct) [PMID 15047060]; EIF3D (IntAct) [PMID 15047060]; EIF3E (IntAct/BioGRID) [PMID 15047060, 26496610, 35271311].
RPL11 interacts with EIF3H (BioGRID) [PMID 35271311]; EIF3I (IntAct) [PMID 15047060]; EIF3K (IntAct/BioGRID) [PMID 15047060, 35271311]; EIF3M (IntAct/BioGRID) [PMID 15047060, 35271311]; EIF4A2 (IntAct) [PMID 15047060]; EIF5 (BioGRID) [PMID 35271311]; EIF6 (BioGRID) [PMID 35831314]; EMC4 (BioGRID) [PMID 35271311]; EMC8 (BioGRID) [PMID 35271311]; EMC9 (BioGRID) [PMID 35271311]; ENO1 (IntAct) [PMID 15047060]; ENY2 (BioGRID) [PMID 35271311]; EPB41L4B (BioGRID) [PMID 33961781]; EPB41L5 (BioGRID) [PMID 33961781]; ESR1 (IntAct/BioGRID) [PMID 21182205]; EZH2 (BioGRID) [PMID 36517590]; FAM111A (BioGRID) [PMID 33961781]; FAM135A (BioGRID) [PMID 35271311]; FANCD2 (BioGRID) [PMID 31180492]; FARSB (IntAct) [PMID 15047060]; FASTKD2 (BioGRID) [PMID 35271311]; FAU (IntAct/BioGRID) [PMID 25901680, 26344197, 29143818, 35271311]; FBL (BioGRID) [PMID 22939629, 26344197]; FBP1 (BioGRID) [PMID 32041737]; FBXO7 (BioGRID) [PMID 27503909].
RPL11 interacts with FBXW7 (BioGRID) [PMID 33658012]; FCF1 (BioGRID) [PMID 33961781]; FMNL1 (BioGRID) [PMID 23182705]; FN1 (BioGRID) [PMID 19738201]; FOLR1 (BioGRID) [PMID 34185411]; FTSJ3 (BioGRID) [PMID 33961781, 35271311]; FUS (IntAct/BioGRID) [PMID 25192599, 27460707]; FZR1 (BioGRID) [PMID 33306668]; G3BP1 (BioGRID) [PMID 35271311]; G3BP2 (BioGRID) [PMID 35271311]; GABARAP (IntAct) [PMID 20562859]; GABARAPL1 (IntAct) [PMID 20562859]; GABARAPL2 (IntAct) [PMID 20562859]; GAPDH (IntAct) [PMID 15047060]; GAR1 (BioGRID) [PMID 33961781]; GLE1 (BioGRID) [PMID 33961781]; GLYR1 (BioGRID) [PMID 33961781]; GNAI2 (IntAct) [PMID 15047060]; GNL2 (BioGRID) [PMID 33961781, 35271311]; GNL3 (BioGRID) [PMID 22939629, 35271311]; GPATCH4 (BioGRID) [PMID 33961781]; GPC1 (BioGRID) [PMID 27576135]; GRWD1 (BioGRID) [PMID 27856536, 29991511, 31903119]; GSK3A (BioGRID) [PMID 27684187]; GSPT1 (BioGRID) [PMID 35271311].
RPL11 interacts with GTPBP4 (BioGRID) [PMID 33961781, 35271311]; GZF1 (BioGRID) [PMID 33961781]; H1-10 (BioGRID) [PMID 35271311]; H1-2 (BioGRID) [PMID 35073964]; H1-4 (BioGRID) [PMID 33961781]; H1-6 (BioGRID) [PMID 33961781]; H2AC21 (BioGRID) [PMID 33961781]; H2BC10 (IntAct) [PMID 15047060]; H2BC18 (BioGRID) [PMID 33961781]; H2BC4 (IntAct) [PMID 15047060]; H2BC6 (IntAct) [PMID 15047060]; H2BC7 (IntAct) [PMID 15047060]; H2BC8 (IntAct) [PMID 15047060]; H4C1 (BioGRID) [PMID 30804502]; H4C11 (BioGRID) [PMID 30804502]; H4C12 (BioGRID) [PMID 30804502]; H4C13 (BioGRID) [PMID 30804502]; H4C14 (BioGRID) [PMID 30804502]; H4C15 (BioGRID) [PMID 30804502]; H4C16 (BioGRID) [PMID 30804502]; H4C2 (BioGRID) [PMID 30804502]; H4C3 (BioGRID) [PMID 30804502]; H4C4 (BioGRID) [PMID 30804502]; H4C5 (BioGRID) [PMID 30804502]; H4C6 (BioGRID) [PMID 30804502].
RPL11 interacts with H4C8 (BioGRID) [PMID 30804502]; H4C9 (BioGRID) [PMID 30804502]; HDAC6 (BioGRID) [PMID 35676659]; HEATR3 (BioGRID) [PMID 33961781, 35271311]; HEXIM1 (BioGRID) [PMID 29845934]; HEY1 (BioGRID) [PMID 27129302]; HMGB1 (IntAct/BioGRID) [PMID 29721183]; HMGB2 (BioGRID) [PMID 35271311]; HNRNPA1 (IntAct) [PMID 15047060]; HNRNPA2B1 (IntAct) [PMID 15047060]; HNRNPD (IntAct) [PMID 15047060]; HNRNPH1 (IntAct) [PMID 15047060]; HNRNPK (IntAct) [PMID 16518874]; HNRNPM (BioGRID) [PMID 22939629]; HNRNPU (IntAct/BioGRID) [PMID 26496610]; HP (BioGRID) [PMID 21988832]; HP1BP3 (BioGRID) [PMID 33961781]; HSP90AA1 (IntAct) [PMID 15047060]; HSP90AB1 (IntAct) [PMID 15047060, 25910212]; HSPA5 (BioGRID) [PMID 36042349]; HSPA8 (IntAct) [PMID 15047060, 25910212]; HSPB2 (IntAct/BioGRID) [PMID 26465331]; HSPB8 (BioGRID) [PMID 35073964]; HSPD1 (IntAct) [PMID 15047060]; ICAM1 (BioGRID) [PMID 23463506].
RPL11 interacts with IGF1R (IntAct/BioGRID) [PMID 21988832, 27684187]; IGF2BP3 (BioGRID) [PMID 35031058]; IGSF8 (BioGRID) [PMID 23463506]; IKBKG (IntAct) [PMID 14743216]; ILF2 (BioGRID) [PMID 22939629]; ILF3 (BioGRID) [PMID 22939629, 35271311]; IMP3 (BioGRID) [PMID 33961781]; IMP4 (BioGRID) [PMID 33961781]; INO80B (BioGRID) [PMID 28561026]; INS (BioGRID) [PMID 32457219]; IP6K1 (IntAct/BioGRID) [PMID 32296183]; ITFG1 (BioGRID) [PMID 25437307]; ITGA4 (BioGRID) [PMID 22623428]; JUN (IntAct) [PMID 25609649]; KAT5 (IntAct) [PMID 32814053]; KATNB1 (BioGRID) [PMID 37689310]; KBTBD6 (BioGRID) [PMID 33961781]; KIF14 (BioGRID) [PMID 31586073]; KIF20A (BioGRID) [PMID 31586073]; KIF23 (BioGRID) [PMID 31586073]; KIFBP (BioGRID) [PMID 35831314]; KNOP1 (BioGRID) [PMID 33961781]; KPNA3 (BioGRID) [PMID 35831314]; KPNA6 (BioGRID) [PMID 26344197]; KPNB1 (IntAct/BioGRID) [PMID 15047060, 35831314].
RPL11 interacts with KRR1 (BioGRID) [PMID 26344197]; KRT18 (BioGRID) [PMID 35073964]; KRT40 (IntAct/BioGRID) [PMID 25416956]; KRTAP10-7 (IntAct/BioGRID) [PMID 25416956]; KTN1 (BioGRID) [PMID 35271311]; LARP1 (BioGRID) [PMID 35271311]; LARP7 (BioGRID) [PMID 26725010, 29845934, 33961781]; LCK (IntAct) [PMID 15047060]; LIG4 (BioGRID) [PMID 22990118]; LIN28A (BioGRID) [PMID 33961781]; LLPH (BioGRID) [PMID 35271311]; LMNA (BioGRID) [PMID 25948554]; LMO3 (IntAct) [PMID 32814053]; LOXL2 (BioGRID) [PMID 31409639]; LRPPRC (IntAct) [PMID 15047060]; LRRC59 (BioGRID) [PMID 32788342]; LRRK2 (IntAct) [PMID 24725412, 31046837]; LSG1 (BioGRID) [PMID 35271311]; LTV1 (BioGRID) [PMID 35831314]; LUC7L (BioGRID) [PMID 33961781]; LYAR (BioGRID) [PMID 33961781, 35271311]; LYZ (BioGRID) [PMID 35073964]; MACROH2A1 (BioGRID) [PMID 35831314]; MAD2L2 (BioGRID) [PMID 30154076]; MAGEB2 (BioGRID) [PMID 33961781].
RPL11 interacts with MAK16 (BioGRID) [PMID 33961781]; MAP1B (BioGRID) [PMID 35831314]; MAP1LC3A (IntAct) [PMID 20562859]; MAP1LC3B (IntAct/BioGRID) [PMID 20562859, 31006538]; MAP3K14 (IntAct) [PMID 14743216]; MAPT (IntAct) [PMID 26269332, 32812023, 35063084]; MAU2 (BioGRID) [PMID 31010829]; MCM2 (BioGRID) [PMID 25963833]; MDM2 (BIND/IntAct/BioGRID/HPRD) [PMID 12842086, 14612427, 15308643, 15314173, 15314174, 16803902 and 37 more]; MDM4 (BioGRID) [PMID 33961781]; MED6 (IntAct/BioGRID) [PMID 30021884]; MEN1 (BioGRID) [PMID 35850772]; MEPCE (BioGRID) [PMID 29845934]; METAP2 (BioGRID) [PMID 35271311]; METTL14 (IntAct/BioGRID) [PMID 29507755]; MME (IntAct) [PMID 15047060]; MOV10 (BioGRID) [PMID 35831314]; MPHOSPH10 (BioGRID) [PMID 33961781]; MRPL12 (BioGRID) [PMID 22939629]; MRPL24 (BioGRID) [PMID 26344197]; MRPS10 (BioGRID) [PMID 26344197]; MRPS7 (BioGRID) [PMID 26344197]; MST1R (IntAct/BioGRID) [PMID 35384245]; MSX2 (BioGRID) [PMID 35356984]; MTDH (BioGRID) [PMID 35271311].
RPL11 interacts with MTF1 (BioGRID) [PMID 28416769]; MUC1 (BioGRID) [PMID 35073964]; MYBBP1A (BioGRID) [PMID 33961781]; MYC (IntAct/BioGRID) [PMID 17599065, 29467282, 35013218, 36424410]; MYCN (BioGRID) [PMID 35013218]; MYL12A (IntAct) [PMID 15047060]; MYL6 (IntAct) [PMID 15047060]; NAA40 (BioGRID) [PMID 33916271]; NAP1L1 (BioGRID) [PMID 22939629, 35831314]; NCAPH (BioGRID) [PMID 35271311]; NCAPH2 (BioGRID) [PMID 35271311]; NCBP1 (IntAct) [PMID 32960270]; NCBP3 (IntAct) [PMID 32960270]; NCL (IntAct/BioGRID) [PMID 15047060, 22939629, 27049334, 33961781, 35271311, 35831314]; NDN (BioGRID) [PMID 32529326]; NEDD8 (IntAct/BioGRID) [PMID 18274552, 19713960, 21145461]; NEIL1 (BioGRID) [PMID 33961781]; NEK4 (IntAct/BioGRID) [PMID 25798074]; NEMF (BioGRID) [PMID 22939629, 35271311]; NFKB1 (IntAct) [PMID 25609649]; NFKB2 (IntAct) [PMID 14743216]; NFKBIB (IntAct) [PMID 14743216]; NFX1 (BioGRID) [PMID 31059266]; NGDN (BioGRID) [PMID 33961781]; NIFK (BioGRID) [PMID 22939629, 33961781].
RPL11 interacts with NINL (BioGRID) [PMID 26485645]; NIP7 (BioGRID) [PMID 33961781]; NKRF (BioGRID) [PMID 33961781]; NLE1 (BioGRID) [PMID 37689310]; NLRP7 (BioGRID) [PMID 33838681]; NMNAT1 (BioGRID) [PMID 33961781]; NOC2L (BioGRID) [PMID 33961781]; NOC3L (BioGRID) [PMID 33961781]; NOL12 (BioGRID) [PMID 33961781]; NOLC1 (BioGRID) [PMID 22939629]; NOM1 (IntAct/BioGRID) [PMID 21576267, 33961781]; NOP16 (BioGRID) [PMID 33961781]; NOP2 (BioGRID) [PMID 22939629, 26344197, 33961781]; NOP53 (BioGRID) [PMID 27829214, 33961781]; NOP56 (IntAct/BioGRID) [PMID 12777385, 22939629, 26496610]; NOP58 (BioGRID) [PMID 22939629]; NPM1 (IntAct/BioGRID) [PMID 15047060, 26496610, 35831314]; NPM3 (BioGRID) [PMID 33961781]; NR2C2 (BioGRID) [PMID 30463901]; NSA2 (BioGRID) [PMID 33961781]; NSD2 (BioGRID) [PMID 33961781]; NSUN2 (BioGRID) [PMID 35271311]; NT5C2 (BioGRID) [PMID 35831314]; NUDCD2 (BioGRID) [PMID 32665550]; NUFIP2 (BioGRID) [PMID 35271311].
RPL11 interacts with NVL (BioGRID) [PMID 33961781]; OBSL1 (BioGRID) [PMID 24711643]; OGT (BioGRID) [PMID 32994395]; OSBPL3 (IntAct/BioGRID) [PMID 32296183]; PA2G4 (IntAct/BioGRID) [PMID 15064750, 33479117]; PABPC1 (BioGRID) [PMID 26344197]; PAFAH1B1 (BioGRID) [PMID 37689310]; PAGE4 (BioGRID) [PMID 32698014]; PAIP2 (BioGRID) [PMID 21988832]; PAK1IP1 (BioGRID) [PMID 26344197, 33961781]; PAN2 (BioGRID) [PMID 23398456]; PBRM1 (BioGRID) [PMID 33961781]; PCAT1 (BioGRID) [PMID 31903119]; PCBP1 (BioGRID) [PMID 27684187]; PCNA (IntAct) [PMID 26030842]; PDCD4 (BioGRID) [PMID 35271311]; PDZD8 (BioGRID) [PMID 35271311]; PELP1 (BioGRID) [PMID 22190735]; PFKP (BioGRID) [PMID 35831314]; PHB1 (IntAct/BioGRID) [PMID 15047060, 27025967]; PIGR (BioGRID) [PMID 34638806]; PIH1D1 (BioGRID) [PMID 28515276]; PINK1 (BioGRID) [PMID 31300519]; PLEKHA4 (BioGRID) [PMID 31091453]; PLP2 (BioGRID) [PMID 35073964].
RPL11 interacts with PML (BIND/BioGRID/HPRD) [PMID 15195100, 23169665]; POC5 (IntAct) [PMID 35709258]; POLR1B (BioGRID) [PMID 26344197]; PPAN (BioGRID) [PMID 33961781]; PPIA (BioGRID) [PMID 35073964]; PPP1CA (BioGRID) [PMID 29669786]; PPP1CC (BioGRID) [PMID 30344098]; PPP2R2B (IntAct) [PMID 19156129]; PPP6R3 (BioGRID) [PMID 35831314]; PRC1 (BioGRID) [PMID 31586073]; PRDM15 (BioGRID) [PMID 33961781]; PRDX3 (BioGRID) [PMID 35073964]; PRKAB2 (IntAct) [PMID 24625528]; PRKN (IntAct/BioGRID) [PMID 25959826, 32929329, 35256949, 35509820]; PRKRA (BioGRID) [PMID 33961781]; PRMT1 (BioGRID) [PMID 34728620]; PRNP (BioGRID) [PMID 36543142]; PRP4K (BioGRID) [PMID 33961781]; PRPF8 (BioGRID) [PMID 28515276, 35831314]; PRRC2C (BioGRID) [PMID 35271311]; PSMD9 (BioGRID) [PMID 34077860]; PSPC1 (BioGRID) [PMID 35271311]; PTBP3 (IntAct) [PMID 22575643]; PTPN6 (IntAct/BioGRID) [PMID 31980649]; PUM3 (BioGRID) [PMID 33961781].
RPL11 interacts with PXN (BIND) [PMID 15163412]; QRICH1 (BioGRID) [PMID 22863883]; RAB11A (BioGRID) [PMID 37232246]; RAB25 (BioGRID) [PMID 37232246]; RAB4A (BioGRID) [PMID 37232246]; RACK1 (IntAct/BioGRID) [PMID 15047060, 25901680, 29143818, 35271311]; RAD21 (BioGRID) [PMID 22145905]; RAF1 (IntAct) [PMID 37045861]; RAN (IntAct) [PMID 15047060]; RARA (BioGRID) [PMID 26496610, 35831314]; RBBP7 (BioGRID) [PMID 35831314]; RBM28 (BioGRID) [PMID 33961781]; RBM34 (BioGRID) [PMID 33961781]; RBM39 (BioGRID) [PMID 28302793]; RBM45 (IntAct/BioGRID) [PMID 26979993]; RBM8A (IntAct/BioGRID) [PMID 19417104, 35271311]; RBMX2 (BioGRID) [PMID 33961781]; RBX1 (BioGRID) [PMID 30349055]; RC3H1 (BioGRID) [PMID 26170170, 30209976]; RC3H2 (BioGRID) [PMID 30209976]; RCHY1 (BioGRID) [PMID 34091597]; RECQL4 (BioGRID) [PMID 29229926]; REPIN1 (BioGRID) [PMID 33961781]; REST (BioGRID) [PMID 27976729]; RIN3 (IntAct/BioGRID) [PMID 32552912].
RPL11 interacts with RIOK1 (BioGRID) [PMID 21081503]; RNF113A (BioGRID) [PMID 35819319]; RNF123 (BioGRID) [PMID 29676528]; RNH1 (BioGRID) [PMID 33961781]; RPF1 (BioGRID) [PMID 33961781]; RPF2 (BioGRID) [PMID 33961781]; RPL10 (IntAct/BioGRID) [PMID 22939629, 26344197, 26496610, 33961781, 35271311]; RPL10A (IntAct/BioGRID) [PMID 22939629, 25901680, 26344197, 29143818, 30021884, 33961781 and 2 more]; RPL10L (IntAct/BioGRID) [PMID 22939629, 25901680, 26344197, 29143818, 33479117]; RPL12 (BioGRID) [PMID 22939629, 26344197, 35831314]; RPL13 (IntAct/BioGRID) [PMID 22939629, 25901680, 26344197, 29143818, 33479117, 33961781 and 2 more]; RPL13A (IntAct/BioGRID) [PMID 25901680, 26344197, 29143818, 33479117, 33961781, 35271311]; RPL14 (IntAct/BioGRID) [PMID 22939629, 25901680, 26344197, 29143818, 33479117, 33961781 and 1 more]; RPL15 (IntAct/BioGRID) [PMID 22939629, 25901680, 26344197, 29143818, 33479117, 33961781 and 1 more]; RPL17 (IntAct/BioGRID) [PMID 22939629, 25901680, 26344197, 29143818, 33479117, 33961781 and 2 more]; RPL18 (IntAct/BioGRID) [PMID 15047060, 22939629, 25901680, 26344197, 29143818, 33479117 and 2 more]; RPL18A (IntAct/BioGRID) [PMID 22939629, 25901680, 26344197, 29143818, 33479117, 33961781]; RPL19 (IntAct/BioGRID) [PMID 22939629, 25901680, 26344197, 29143818, 33479117, 35271311]; RPL21 (IntAct/BioGRID) [PMID 22939629, 25901680, 26344197, 29143818, 33479117, 35271311]; RPL22 (IntAct/BioGRID) [PMID 15047060, 22939629, 25901680, 26344197, 29143818, 29207594 and 3 more]; RPL22L1 (BioGRID) [PMID 35271311]; RPL23 (IntAct/BioGRID/HPRD) [PMID 15308643, 17110929, 17116689, 22939629, 25901680, 26344197 and 2 more]; RPL23A (IntAct/BioGRID) [PMID 22939629, 25901680, 26344197, 29143818, 33479117, 35271311 and 1 more]; RPL24 (IntAct/BioGRID) [PMID 22939629, 25901680, 26344197, 29143818, 33479117, 35271311 and 1 more]; RPL26 (IntAct/BioGRID) [PMID 25901680, 29143818, 33479117, 33961781].
RPL11 interacts with RPL26L1 (BioGRID) [PMID 33961781, 35271311]; RPL27 (IntAct/BioGRID) [PMID 25901680, 26344197, 29143818, 33479117, 33961781, 35271311 and 1 more]; RPL27A (IntAct/BioGRID) [PMID 22939629, 25901680, 26344197, 29143818, 33479117, 33961781 and 1 more]; RPL28 (IntAct/BioGRID) [PMID 25901680, 29143818, 33479117, 33961781, 35271311]; RPL29 (IntAct/BioGRID) [PMID 25901680, 29143818, 33479117, 35831314]; RPL3 (IntAct/BioGRID) [PMID 22939629, 25901680, 26344197, 29143818, 33479117, 33961781 and 1 more]; RPL30 (IntAct/BioGRID) [PMID 22939629, 25901680, 26344197, 29143818, 33479117, 33961781 and 1 more]; RPL31 (IntAct/BioGRID) [PMID 22939629, 25901680, 26344197, 29143818, 35271311, 35831314]; RPL32 (IntAct/BioGRID) [PMID 25901680, 26344197, 29143818, 33479117, 33961781, 35271311]; RPL34 (IntAct/BioGRID) [PMID 25901680, 29143818, 33479117, 35271311]; RPL35 (IntAct/BioGRID) [PMID 22939629, 25901680, 26344197, 29143818, 33479117, 33961781 and 1 more]; RPL35A (IntAct/BioGRID) [PMID 25901680, 26344197, 29143818, 33479117]; RPL36 (IntAct/BioGRID) [PMID 22939629, 25901680, 26344197, 29143818, 33479117, 33961781 and 1 more]; RPL36A (IntAct) [PMID 25901680, 29143818, 33479117]; RPL36AL (BioGRID) [PMID 33961781]; RPL37 (IntAct/BioGRID) [PMID 25901680, 29143818, 33479117, 35831314]; RPL37A (IntAct/BioGRID) [PMID 22939629, 25901680, 26344197, 29143818, 33479117, 33961781 and 1 more]; RPL38 (IntAct/BioGRID) [PMID 22939629, 25901680, 26344197, 29143818, 33479117, 35831314]; RPL39 (IntAct/BioGRID) [PMID 25901680, 29143818, 33479117, 35271311]; RPL3L (BioGRID) [PMID 26344197]; RPL4 (IntAct/BioGRID) [PMID 22939629, 25901680, 26344197, 26908445, 29143818, 33479117 and 3 more]; RPL41 (IntAct) [PMID 25901680, 29143818]; RPL5 (IntAct/BioGRID/HPRD) [PMID 15308643, 17110929, 17116689, 17242401, 18560357, 22939629 and 9 more]; RPL6 (IntAct/BioGRID) [PMID 22939629, 25901680, 26344197, 29143818, 33479117, 33961781 and 2 more]; RPL7 (IntAct/BioGRID) [PMID 15047060, 22939629, 25901680, 26344197, 29143818, 33479117 and 2 more].